Transcription factor: DMRTA1 (DMRT like family A1)
Species: Homo sapiens
Database: ChEA3 tissue library, upper GI
Content: genes co-expressed with the factor in samples of this tissue

Co-expressed genes (300):
NANOS1, SPAG16, FHAD1, CCDC39, KIAA2012, DRD1, DNAI3, AL356289.1, CCDC191, DDX55P1, CCDC146, AURKAP1, HMGB1P3, CEP290, SLC25A41, CFAP299, RP11-339B21.8, CFAP45, NHLRC4, SPEF2, ALMS1P1, PMS2P6, VWA3B, ZNF66, NACAP5,
CFAP53, BLK, RPS7P14, RP11-1072C15.1, ERBB4, METRN, CFAP263, CCDC157, UPF2, AADACL2, SPAG17, MNS1, DCDC1, VNN1, DNAAF4, PDZD7, TYR, SLC44A5, RSPH4A, RP11-483G21.3, CFAP92, LINC00933, SRSF11, DNAH11, SPATA2P1,
RIBC2, ANKRD11, AC006978.6, RP11-339B9.1, BEND2, MAGEB16, OVCH2, RP11-374M1.10, IGSF10, RP11-313P13.4, VN1R12P, RP11-751K21.1, FAM90A18, FAM90A19, FAM90A3, FAM90A16, FAM90A14, FAM90A9, CFAP36, FAM90A5, FAM90A15, DNAAF11, INSM2, RPS24P7, CUBNP2,
AP000949.1, CICP9, STRADBP1, RP11-613C6.4, BCAS4, SERPINI2, PTTG3P, GLB1L3, GDF5, TSHB, CFC1B, CFAP184, SRL, ANKRD26, WDR49, HNRNPA1P2, GTPBP3, TUBA4B, TRMT9B, TTC16, GLIPR1L1, DDI2, PPTC7, RP11-147L13.7, CTB-85P21.1,
MEIG1, RPGR, BLOC1S4, PPP6R2, NAIF1, CBY2, INS-IGF2, CCDC181, BIK, CTSLP8, CLDN7, RP1-152L7.5, NSUN5, RP11-894J14.5, CHCHD6, KIF21A, PUS1, CCDC148, CREG2, TTC29, ANKRD36, PCYT2, STK33, RP9P, CFAP73,
RYKP1, AKAP8L, SIRT5, G6PC3, OR4A14P, ABCA13, SPCS1, RNLS, CTNNBL1, DNAI7, EP300, CEP152, XPC, RP11-383G10.3, MAN1A2, CRB3, CSPP1, SUDS3, DNAH12, ALG13, TMEM161BP1, MYO6, ARL4C, LRRC63, FAM81B,
RP11-341D18.2, C16orf46, IK, RPL26P19, AC090094.1, MAP2K6, RP11-356M20.2, RPL21P6, CFAP57, PABPC1P12, DNAJC3, SVOP, CFAP46, EPHA8, RP11-371A22.1, ATP2C2, PDE6D, ABHD3, LRRC74A, AGTPBP1, RP11-490K7.1, BPHL, RP11-364M6.1, CCDC93, CIMIP2C,
ZNF736, CEACAMP10, CCP110, TSNAXIP1, CIB1, EDC3, SDSL, BAIAP3, KDM4C, RP11-166J5.1, COX19, SLC52A1, HSD17B13, KMO, GCC2, RP13-347D8.7, CFAP43, KIF9, SCAF4, CREB3L2, EFCAB12, ANKRD45, VWA3A, HENMT1, METTL2A,
DASS-23B5.1, RHPN1, MED12L, METTL13, CLXN, GLB1L, DNAH6, FUT2, SLAMF7, PARD3B, DYNC2I1, HNRNPKP3, ZNF273, MYH4, SNRNP27, HNRNPA1P36, RPL36AP10, POLL, BRD7, ZNF621, VWA5B1, RPL23AP66, DPT, PTPN3, MBNL3,
DNAAF10, KIF25, RARS1P1, IFTAP, ARL11, ENTPD1, TERF2, LYPD6B, CCDC81, EGR4, RP3-337H4.6, MTND4P26, GABPB2, ZMAT2, BBS1, RP13-228J13.5, CNTNAP3P1, WDR70, MAK, EIF2AK1, VEZF1, ZNF233, NSRP1, SYT9, RP11-583F2.1,
RP11-231N9.1, TMEM108, NPHP1, OAZ3, RAG1, LL0XNC01-131B10.2, TSPAN19, CCDC88B, SPA17, EID3, LRRC34, DNAH3, STEAP2, VPS53, DYNLT5, SLC10A5, AL590762.6, CSMD1, RPL15P18, CDH24, CEP135, SLC25A27, RP11-456P18.2, NBPF9, ARL5B,
ZPBP, NPM2, METTL25B, BBX, PCDHB11, CEP20, RCOR2, SSX2IP, NHLRC3, RP11-467J12.4, CFAP251, BRAF, CTSS, CCDC13, ATP6V1D, DHRS4L2, CDH26, CSPG5, CALML4, DEFB1, NPY6RP, ZNF490, RALGAPB, CAMSAP1, SLC11A1
